hepatobiliary disease
Homo sapiens, DISEASES (Jensen lab), knowledge channel; confidence from 1 to 5

A gastrointestinal system disease that is located in the liver and/or biliary tract.

Identifier: DOID:3118
Synonyms: HEPATOBILIARY DISORDER; liver and biliary tract disease
Parent terms: is a gastrointestinal system disease
Child terms with annotated genes: hepatobiliary benign neoplasm (34); liver disease (51); biliary tract disease (63)

Genes annotated directly: confidence 5, MedlinePlus (44):
- PTEN (phosphatase and tensin homolog)
- PIK3CA (phosphatidylinositol-4,5-bisphosphate 3-kinase catalytic subunit alpha)
- NF1 (neurofibromin 1)
- PEG3 (paternally expressed 3)
- PNPLA3 (patatin like domain 3, 1-acylglycerol-3-phosphate O-acyltransferase)
- GNAS (GNAS complex locus)
- TSC1 (TSC complex subunit 1)
- GCKR (glucokinase regulator)
- RNF43 (ring finger protein 43)
- JAG1 (jagged canonical Notch ligand 1)
- ARID1A (AT-rich interaction domain 1A)
- NDC80 (NDC80 kinetochore complex component)
- NRAS (NRAS proto-oncogene, GTPase)
- PTPN3 (protein tyrosine phosphatase non-receptor type 3)
- ERBB3 (erb-b2 receptor tyrosine kinase 3)
- PCDHA13 (protocadherin alpha 13)
- ARAF (A-Raf proto-oncogene, serine/threonine kinase)
- TRIB1 (tribbles pseudokinase 1)
- MBOAT7 (membrane bound acylglycerophosphatidylinositol O-acyltransferase MBOAT7)
- KRAS (KRas proto-oncogene, GTPase)
- MET (MET proto-oncogene, receptor tyrosine kinase)
- TP53 (tumor protein p53)
- CDK6 (cyclin dependent kinase 6)
- ABCA2 (ATP binding cassette subfamily A member 2)
- PBRM1 (polybromo 1)
- KMT2C (lysine methyltransferase 2C)
- NOTCH2 (notch receptor 2)
- BRCA2 (BRCA2 DNA repair associated)
- ROBO2 (roundabout guidance receptor 2)
- RADIL (Rap associating with DIL domain)
- RB1 (RB transcriptional corepressor 1)
- BRAF (B-Raf proto-oncogene, serine/threonine kinase)
- FGFR2 (fibroblast growth factor receptor 2)
- TERT (telomerase reverse transcriptase)
- IDH1 (isocitrate dehydrogenase (NADP(+)) 1)
- APOC3 (apolipoprotein C3)
- EGFR (epidermal growth factor receptor)
- IDH2 (isocitrate dehydrogenase (NADP(+)) 2)
- BAP1 (BRCA1 associated deubiquitinase 1)
- TM6SF2 (transmembrane 6 superfamily member 2)
- SMAD4 (SMAD family member 4)
- ABCC2 (ATP binding cassette subfamily C member 2)
- LAMA2 (laminin subunit alpha 2)
- BRCA1 (BRCA1 DNA repair associated)

Genes annotated directly: confidence 4, UniProtKB-KW (15):
AKR1D1 AMACR CYP7B1 HSD3B7 KIF12 MYO5B PSKH1 SEMA7A SLC25A13 SLC51A TJP2 USP53 VPS33B VPS50 ZFYVE19

Genes annotated directly: confidence 5, MedlinePlus | confidence 4, UniProtKB-KW (4):
- ABCB11 (ATP binding cassette subfamily B member 11)
- NR1H4 (nuclear receptor subfamily 1 group H member 4)
- ABCB4 (ATP binding cassette subfamily B member 4)
- ATP8B1 (ATPase phospholipid transporting 8B1)

Further genes annotated to more specific terms (28):
- ANK1 (ankyrin 1)
- PEX12 (peroxisomal biogenesis factor 12)
- PEX26 (peroxisomal biogenesis factor 26)
- BCS1L (BCS1 ubiquinol-cytochrome c reductase complex chaperone)
- PRNP (prion protein (Kanno blood group))
- PEX6 (peroxisomal biogenesis factor 6)
- PEX2 (peroxisomal biogenesis factor 2)
- PEX19 (peroxisomal biogenesis factor 19)
- SPTA1 (spectrin alpha, erythrocytic 1)
- SPTB (spectrin beta, erythrocytic)
- PYGL (glycogen phosphorylase L)
- EPB42 (erythrocyte membrane protein band 4.2)
- SERPINA1 (serpin family A member 1)
- POLG (DNA polymerase gamma, catalytic subunit)
- PEX11B (peroxisomal biogenesis factor 11 beta)
- PEX3 (peroxisomal biogenesis factor 3)
- PEX1 (peroxisomal biogenesis factor 1)
- SLC4A1 (solute carrier family 4 member 1 (Diego blood group))
- PEX16 (peroxisomal biogenesis factor 16)
- PEX10 (peroxisomal biogenesis factor 10)
- PEX13 (peroxisomal biogenesis factor 13)
- DGUOK (deoxyguanosine kinase)
- GFM1 (G elongation factor mitochondrial 1)
- MPV17 (mitochondrial inner membrane protein MPV17)
- SP110 (SP110 nuclear body protein)
- PEX14 (peroxisomal biogenesis factor 14)
- PEX5 (peroxisomal biogenesis factor 5)
- ATP7B (ATPase copper transporting beta)
